Organism: Danio rerio
Source: Gene Ontology annotations
Aspect: molecular function
Evidence codes: IBA biological aspect of ancestor; IDA direct assay; IEA electronic annotation; IMP mutant phenotype; ISS sequence or structural similarity; NAS non-traceable author statement

Genes annotated directly (4):
- mstnb (myostatin b): enables, IDA PMID:15042708; NAS PMID:15042708; IEA
- vegfaa: enables, IMP PMID:11578859; IEA; IBA
- gdnfa: enables, IEA; ISS; IBA
- fgf1a: enables, IEA; ISS; IBA

Genes annotated directly: enables, IBA (11):
- btc
- cntf
- epgn (epithelial mitogen homolog (mouse))
- il11a (interleukin 11a)
- il11b (interleukin 11b)
- ngfa
- ngfb
- ntf3 (neurotrophin 3)
- ntf4 (neurotrophin 4)
- osgin2
- tgfa

Genes annotated directly: enables, IEA; IBA (8):
artna, gdnfb, fgf19, fgf16, fgf17, fgf8b, fgf8a, fgf3

Genes annotated directly: enables, IEA (38):
- tgfb5
- igf1
- gdf6b
- pdgfba
- rabep2 (rabaptin, RAB GTPase binding effector protein 2)
- gdf5
- nrtn (neurturin)
- fgf11b
- gdf3
- igf3
- inha (inhibin subunit alpha)
- bmp10l (bone morphogenetic protein 10, like)
- pdgfc
- tgfb3
- fgf13b
- pdgfaa
- pdgfbb
- spaw (southpaw)
- gdf10a
- gdf10b
- gdf6a
- vegfab
- pgfa
- vegfba
- admp (anti-dorsalizing morphogenic protein)
- pgfb
- pdgfd
- fgf12a
- bmp8a (bone morphogenetic protein 8a)
- gdf2
- gdf15
- zmp:0000001127 (zmp:0000001127)
- tgfb1b
- rabep1 (rabaptin, RAB GTPase binding effector protein 1)
- bmp7b (bone morphogenetic protein 7b)
- gdf7
- fgf12b
- fgf13a

GO term: growth factor activity
The function that stimulates a cell to grow or proliferate. Most growth factors have other actions besides the induction of cell growth or proliferation.
Identifier: GO:0008083
Parent terms: is a receptor ligand activity
